Gene list: TG(18:0/20:2n6/20:1(11Z))
Species: Homo sapiens
Database: Harmonizome dataset HMDB Metabolites of Enzymes
Link: http://www.hmdb.ca/metabolites/HMDB45135
Set type: metabolite
Association: protein-metabolite associations by manual literature curation
Measurement: association by literature curation

Genes (34):
- PLB1 (phospholipase B1)
- CES1 (carboxylesterase 1)
- DGAT1 (diacylglycerol O-acyltransferase 1)
- MOGAT3 (monoacylglycerol O-acyltransferase 3)
- APOC3 (apolipoprotein C3)
- P4HB (prolyl 4-hydroxylase subunit beta)
- PNLIP (pancreatic lipase)
- MOGAT2 (monoacylglycerol O-acyltransferase 2)
- DGAT2 (diacylglycerol O-acyltransferase 2)
- MGLL (monoglyceride lipase)
- LIPG (lipase G, endothelial type)
- LIPF (lipase F, gastric type)
- CD36 (CD36 molecule (CD36 blood group))
- LIPA (lipase A, lysosomal acid type)
- CETP (cholesteryl ester transfer protein)
- APOE (apolipoprotein E)
- PNPLA4 (patatin like domain 4, phospholipase and triacylglycerol lipase)
- LIPC (lipase C, hepatic type)
- APOA4 (apolipoprotein A4)
- PNLIPRP1 (pancreatic lipase related protein 1)
- CPT1A (carnitine palmitoyltransferase 1A)
- CPT2 (carnitine palmitoyltransferase 2)
- PNPLA3 (patatin like domain 3, 1-acylglycerol-3-phosphate O-acyltransferase)
- APOA1 (apolipoprotein A1)
- APOA5 (apolipoprotein A5)
- MOGAT1 (monoacylglycerol O-acyltransferase 1)
- LIPE (lipase E, hormone sensitive type)
- LPL (lipoprotein lipase)
- APOB (apolipoprotein B)
- MTTP (microsomal triglyceride transfer protein)
- CEL (carboxyl ester lipase)
- SLC27A1 (solute carrier family 27 member 1)
- PNLIPRP2 (pancreatic lipase related protein 2 (gene/pseudogene))
- CPT1B (carnitine palmitoyltransferase 1B)
